# chr3 10280351 10330285

Organism: Homo sapiens
Source: miEAA, miRBase Cluster precursor

microRNAs (2):
hsa-mir-378b hsa-mir-12127
